Gene list: Albuminuria
Species: Homo sapiens
Database: Enrichr library DisGeNET
Set type: genes associated with a disease
Resource: https://www.disgenet.org

Genes (32):
ACE, ADD1, AGT, CASP1, CCL2, CCL5, CD38, CP, CUBN, DCN, GNAQ, GPC5, IL6, INS, LEPR, MIR130A, MIR145, MIR155, MIR424, NCK1, NCK2, NPHS1, NPHS2, PEX1, PTGS2,
PYCARD, REN, SELP, SOD2, TNF, TSLP, VEGFA
